Organism: Homo sapiens
Source: Enrichr library Rummagene signatures
Set type: gene sets mined from supplementary tables of open-access papers
Resource: https://rummagene.com/

Labelled up (494):
ABTB3, ACSL6, ACTBL2, ACTG2, ACTL6B, ADAM8, ADAMTS19, ADAMTSL4, ADRA2C, AHR, AJAP1, AK5, ALG9, ALPK2, ALS2CL, AMH, AMT, AMY1A, AMY1B, AMY1C, AMY2A, AMY2B, ANG, ANKRD1, ANKRD13B,
ANKS1B, ANXA1, AP3B2, APLF, APLNR, APOM, AR, ARHGAP1, ARHGEF3, ARHGEF9, ARTN, ASCL4, ASPHD1, ATF3, ATP10D, ATP6V0E2, ATP8A1, B3GALT4, BCAS1, BDNF, BEND6, BEX1, BEX2, BGN, BICDL1,
BIK, BMF, BMP2, BMP6, BRSK2, BSN, BTLA, BTNL9, C1GALT1, C1QTNF6, CABP1, CACFD1, CACNA1G, CACNA2D2, CACNB2, CADPS, CALCRL, CAMK2N2, CAMKV, CARMIL3, CASS4, CASZ1, CCDC157, CCDC92, CCL2,
CCM2, CCN1, CCN2, CCN4, CD101, CDH24, CDH3, CDHR2, CDK15, CDK5R2, CDKN2A, CDKN2B, CELSR3, CFAP44, CHAC1, CHD5, CHGA, CHGB, CHODL, CHRNB2, CITED2, CLIP2, CLSTN2, CMTM3, CNIH2,
CNKSR1, CNN1, COL13A1, COL16A1, COL3A1, COL5A3, COL7A1, COLGALT2, CPA4, CPLX1, CPS1, CREB5, CRIM1, CRYGS, CTNNA2, CTSK, CTSO, CXCL14, CYP1A1, CYP39A1, DCAKD, DCHS2, DDA1, DEPTOR, DGAT2,
DIRAS1, DISP2, DISP3, DKK1, DNAH6, DNAJC6, DNAL4, DNM1, DSEL, DUSP8, DYDC2, DYNLRB1, DYSF, E2F5, EFNA4, EIF2AK3, ELAVL2, ENPP2, ENTPD8, EPB41L4A, EPHA4, ERICH2, ERMAP, EVI5L, EXPH5,
F13A1, FAM171A2, FAM184B, FAM227A, FAM229A, FBN1, FBXL8, FGF11, FIBCD1, FLRT3, FN1, FOXP2, FOXP3, FRAS1, FRG2, FRG2B, FRG2C, FSTL3, FUCA1, GABRB3, GABRG3, GAD1, GALNT13, GAS2, GDAP1L1,
GFPT2, GLI3, GLRB, GMNC, GNAL, GOLGA7B, GPR155, GPR55, GREM2, GRIP1, GSDME, GXYLT2, GZMA, H2AC25, H2AC4, H2AC8, H2BC5, H6PD, HAP1, HCN1, HCN2, HCN3, HIC1, HOMER2, HOXB8,
HRH3, HS3ST2, HSPA1A, HSPA1B, ICA1, IDUA, IFITM1, IFITM3, IFT27, IGLON5, IL10, IL17RD, IL18BP, IL24, INA, ING4, INHBE, INKA2, INSM2, IRAG1, ITGA1, ITGA11, ITGB1BP2, JAM2, JPH3,
JUN, JUND, JUP, KCNC1, KCND3, KCNJ14, KCNJ15, KCNJ2, KEL, KIAA0825, KIF26B, KIF27, KRCC1, KREMEN2, KRT17, KRT80, KRTAP1-1, KRTAP1-3, KRTAP1-4, KRTAP1-5, KRTAP19-1, KRTAP19-3, KRTAP19-5, KRTAP19-6, KYNU,
L1CAM, LDOC1, LGALS8, LHX4, LIX1, LMO2, LRATD1, LRP2, LRP5, LRRC27, LRRC34, LRRC55, LRRN3, LTBP1, LURAP1L, LY6G5B, MAL2, MAOA, MAP2, MAP3K5, MAPK8IP2, MAPRE3, MAPT, MARCHF4, MARK1,
MCOLN3, MMP15, MMP24, MRAS, MSRB2, MYO1D, MYOF, MYOM1, NALF2, NBEA, NDRG1, NDST3, NECTIN1, NKAIN1, NKD1, NOXA1, NPTX1, NR2F1, NRP1, NTNG1, OAS1, OLFM2, OLFM3, OLFML3, OR7C1,
OR7C2, OSBP2, OTUD7A, OTULINL, PALMD, PAM, PAQR9, PARD3B, PARP11, PAX5, PAX6, PCDHGA8, PCSK2, PCYOX1L, PDE5A, PDE6G, PDE7B, PDGFD, PDGFRA, PDGFRL, PDLIM3, PDP1, PEG10, PGBD5, PGM5,
PHLDB2, PIGZ, PIK3R2, PIP5K1C, PKDREJ, PKIB, PLCD3, PLPP4, PLPP6, PLPPR2, PLXNB1, POPDC2, POSTN, PPM1E, PRDM1, PRUNE2, PSD, PTGER4, PTGS2, PTH2R, PTPRN2, PTPRZ1, RAB26, RAB30, RAB39A,
RAB3C, RAB40A, RAB40AL, RAB40B, RABL3, RAG1, RALGPS1, RASGRP1, RBP1, RDH10, RHBDL1, RIMS3, RTN2, RTN4RL1, RUNDC3A, RUNX2, RYR2, S1PR1, SAMD10, SAMD12, SAMD5, SBK1, SCAMP5, SCG2, SCG3,
SDC1, SDC2, SEC14L5, SEMA3C, SEMA3D, SEMA5B, SEPTIN3, SERPINB2, SERPINH1, SESN3, SEZ6, SGPP2, SH3YL1, SIDT2, SLAMF7, SLC16A8, SLC16A9, SLC17A5, SLC1A3, SLC22A5, SLC23A3, SLC24A4, SLC25A27, SLC25A34, SLC2A10,
SLC2A8, SLC30A8, SLC35F1, SLC5A3, SLC68A1, SLC7A7, SLC8A2, SLC9A3, SLCO3A1, SLIT2, SMAD3, SMCO2, SNAP25, SNX15, SNX29, SNX29P2, SOCS2, SORBS2, SOX4, SPACA9, SPOCK1, SSBP2, ST3GAL3, STAT4, STMN3,
STXBP5L, SYCP2, SYK, SYN1, SYNPO2, SYP, SYT7, TAGLN, TBC1D19, TCEA2, TCF21, TCHH, TCP11L2, TDO2, TENM1, TG, TLN2, TMED4, TMEM121B, TMEM132C, TMEM145, TMEM150A, TMEM151A, TMEM158, TMEM163,
TMEM178B, TMEM198, TMEM232, TMEM47, TMEM71, TMEM80, TMEM88, TMEM8B, TNC, TNFRSF11B, TOX3, TP53, TPBGL, TPRG1L, TRAM1L1, TRDN, TRIM67, TTLL1, UGT2A3, UNC13A, UNC5B, UNC80, VASN, VGLL3, VIPR1,
VSTM2L, WDR17, WNT5A, XKR7, ZAP70, ZBTB12, ZDHHC14, ZEB1, ZFHX2, ZIC4, ZNF121, ZNF25, ZNF385B, ZNF385C, ZNF606, ZNF667, ZNRF3, ZPLD1, ZSCAN30

Gene set: PMC4595011-pgen.1005555.s001.xlsx-BPTF UP-regulated-Ensembl Gene Id
Study: PMC4595011
